Gene set: Pediatric T-cell leukemia
Species: Homo sapiens
Database: Enrichr library Rare Diseases AutoRIF Gene Lists
Set type: genes associated with a disease
Resource: https://amp.pharm.mssm.edu/geneshot/

Genes (110):
CD38, TAL1, BCL2, PBX1, CCR7, BAX, FAS, IL7, CD2, BCR, LEF1, HPRT1, IL15, CD28, CD19, PIM1, CD1D, APCS, LMO2, HP, HES1, MYCN, TNF, RUNX1, FLT3,
IL7R, GATA3, MTOR, NRAS, CSF3R, HOXA9, CD1A, TLX1, ATM, FOXP3, CDK4, IKZF1, TG, GATA1, CD4, PTPN11, MYC, CASP3, CD7, STAT3, EZH2, CARS1, CR1, CXCR4, BCL2L11,
SCT, CD27, ERG, NRM, ETV6, BAD, GAN, IL10, DNMT3A, BCL11B, MCL1, CD80, ICAM1, CDKN2A, GALE, PREB, BRD4, NUP214, CD69, KRAS, PAX5, CD22, MYB, HLF, CR2,
ALK, WT1, FRY, STIL, CD33, KIT, HLA-A, MEF2C, CD40, CDKN2B, NOTCH1, ABL1, ZAP70, TCF3, FBXW7, JAK1, CD86, MLLT10, CD79A, JAK3, LMO1, PTEN, CD44, CD34, PHF6,
RAG2, STAT5B, CDKN1A, TP53, NF1, LYL1, JAK2, CD5, TLX3, EFS
